Relations of Homo sapiens NISCH in MSigDB transcription factor motif sets, through Pathway Commons

NISCH has its expression controlled by LEF1; TFCP2.